# ZBTB40 (zinc finger and BTB domain containing 40)

Organism: Homo sapiens
Source: ChEA3 tissue library, lung
Content: genes co-expressed with the factor in samples of this tissue

Co-expressed genes (300):
ATG2B, HECTD4, NR2C2, MCM3AP, DDX17, ZZEF1, DMTF1, TSC1, PLCG1, CICP14, TUBGCP6, NKTR, SRRM2, KMT2D, WASH5P, DYRK1A, OGT, AHSA2P, CABIN1, GIGYF1, BTAF1, MAPK8IP3, RBM26, MED13L, TANC1,
ACIN1, LENG8, CUL9, DNAAF9, AFF1, RP11-958N24.1, RBM5, MLLT6, GOLGA8B, NUMA1, PI4KA, GOLGA8A, SFSWAP, PKD1P1, MAN2C1, ZDHHC17, HERC1, TEP1, OGA, PCNX1, MZF1, BLTP1, MYO15B, DOP1A, NPIPB5,
RP11-1212A22.1, STAT2, PAN2, USP24, NPIPA1, SPG11, ARHGEF2, SLC35E2B, MDN1, MARF1, CHD2, ZNF862, LDB1, JMJD7-PLA2G4B, TBC1D2B, KIDINS220, HNRNPH1, KDM5D, CDK13, SF3B1, AKAP11, SUGP2, MACF1, VPS13D, SMAD4,
WDR11, PIKFYVE, CELF1, CRAMP1, HERC2P2, ZC3H11A, WDFY3, MICAL1, CREBZF, UBR3, SENP6, DYNC1LI2, ZSWIM8, KHNYN, ZMYM2, GPRASP1, OBSCN, MON2, DOCK4, TNRC6A, DDX6, ARHGEF11, FNBP4, NBEAL2, NOTCH1,
MLLT10, HP1BP3, MAP3K4, SRSF11, YTHDC2, NBPF12, RBM25, ATM, ARHGEF7, ADD1, AFDN, PHF2, CH17-472G23.4, DICER1, UNC13B, RNF213, KMT2C, KANSL1, SETD2, RBM6, CCNL2, CHD6, HEATR5B, ARHGEF17, GABBR1,
STARD9, NPIPB4, MYSM1, SMG1, TNS2, ABCA5, SCAF8, SETX, AGAP6, VPS13C, LRRC37A4P, CCDC93, TTLL3, NRBP2, PLEKHM1P1, UTRN, ENGASE, MTR, WNK1, DDX39B, EP300, PKD1, VPS39, UBP1, POGZ,
TRANK1, UBR2, RP11-274B21.1, WDR26, NSD1, ANKHD1, MYCBP2, C2CD5, MED12, MTOR, TNKS2, HERC2P9, AFF4, CLASP2, PNPLA7, ADCY7, USP9Y, PTPRM, RERE, ZXDC, TARBP1, DMXL1, PUM2, SPAG9, FMNL2,
ARHGEF1, PPP1R13B, PILRB, ASH1L, AXIN2, RNPC3, ENTPD4, HTT, RP11-188C12.2, FAM193B, WSB1, HDAC7, LIMD1, ZFYVE26, AKAP13, USP34, KAT6B, KIF1B, KSR1, ABR, EPB41L5, UBN2, PRRC2B, RUFY3, WDR91,
FBXO38, PRDM2, ZNF532, CLCN6, RALGAPB, ECHDC2, HERC2, EPC2, ELK4, LARP4B, ZNF75D, RGPD6, ZCCHC14, KLF13, DIDO1, CASD1, EP400, SETD5, PDE7A, SMARCA2, AP000347.2, ASXL1, MPDZ, PLXND1, DENND3,
SETBP1, ENOSF1, SGSM2, PCM1, SP1, INPP4A, DOCK1, PARP14, TAOK2, PCGF3, PAFAH1B1, RALGAPA2, NAIP, ZNF592, SON, CCNT2, ZNF609, TAF1C, CHD9, STAG3L5P, PTPRG, THBS3, ARAP1, TXLNGY, MED13,
GRIPAP1, SIK2, SLF2, SNED1, CPSF7, PLXNA2, RBM33, SH3D19, TNS1, ARGLU1, DOCK6, TP53INP1, PPP6R2, SMG6, CREBBP, SLC25A27, CACNA1C, N4BP2L2, ZBTB37, RGL1, PAXBP1, CFLAR, WDR6, FMNL3, SETD1B,
TACC1, CHD8, PLXNB1, TMEM94, ATOSA, XPC, SPTAN1, GARRE1, LUC7L3, MYO9B, PHYKPL, SKI, ZKSCAN8, INO80, ZMYM4, SMG1P1, CC2D1B, SREK1, WASHC2A, RAPGEF1, NSUN5P1, BIRC6, DST, PCNT, ANKFY1
